regulation of protein kinase C signaling (GO:0090036)
Caenorhabditis elegans, WormEnrichr library GO Biological Process AutoRIF

Set type: genes linked to the term through PubMed papers that mention both

Genes (41):
- hmp-2 (Armadillo/beta-catenin-like repeat protein;Beta-catenin-like protein hmp-2)
- lig-4 (DNA ligase IV)
- tpa-1 (Protein kinase C-like 1)
- daf-16 (Forkhead box protein O)
- pkc-1 (Protein kinase C;Protein kinase C-like 1B)
- gnrr-2 (G-protein coupled receptors family 1 profile domain-containing protein)
- dpy-2 (Cuticle collagen dpy-2)
- gar-3 (Muscarinic acetylcholine receptor gar-3)
- par-3 (PDZ domain-containing protein;Partitioning defective protein 3)
- F46C5.9 (WD_REPEATS_REGION domain-containing protein)
- nlg-1 (Carboxylesterase type B domain-containing protein;Neuroligin-1)
- hsp-70 (Heat shock protein 70)
- daf-12 (Nuclear hormone receptor HR3;Nuclear hormone receptor family member daf-12)
- hog-1 (HintN domain-containing protein)
- osm-11 (Notch ligand osm-11)
- pmk-1 (Mitogen-activated protein kinase pmk-1)
- pbo-4 (Na(+)/H(+) exchanger protein 7)
- pkc-2 (Protein kinase C;Protein kinase C-like 2)
- wts-1 (Serine/threonine-protein kinase WARTS homolog)
- gnrr-1 (G-protein coupled receptors family 1 profile domain-containing protein)
- daf-9 (3-ketosteroid oxygenase;Cytochrome P450)
- din-1 (Daf-12-interacting protein 1)
- lin-45 (Raf homolog serine/threonine-protein kinase)
- gpa-12 (Guanine nucleotide-binding protein alpha-12 subunit)
- oxi-1 (Ubiquitin-protein ligase E3B)
- nipi-3 (Protein nipi-3)
- act-5 (Actin)
- dpy-10 (Cuticle collagen dpy-10)
- erm-1 (Moesin/ezrin/radixin homolog 1)
- dpy-7 (Cuticle collagen dpy-7)
- isp-1 (Cytochrome b-c1 complex subunit Rieske, mitochondrial)
- dkf-2 (Serine/threonine-protein kinase dkf-2)
- osm-7 (uncharacterized protein)
- nlp-29 (QWGYGGY-amide)
- pkc-3 (Protein kinase C-like 3)
- dkf-1 (Serine/threonine-protein kinase dkf-1)
- sod-3 (Superoxide dismutase)
- par-6 (Partitioning defective protein 6)
- mtl-1 (Metallothionein-1)
- sec-8 (Exocyst complex component 4)
- daf-2 (Insulin-like receptor subunit beta;Protein kinase domain-containing protein;receptor protein-tyrosine kinase)
